Organism: Drosophila melanogaster
Source: Gene Ontology annotations
Aspect: biological process
Evidence codes: IBA biological aspect of ancestor

Genes annotated directly (2):
- POLDIP2 (Polymerase (DNA-directed), delta interacting protein 2): involved in, IBA
- Rev1 (DNA polymerase Rev1): involved in, IBA

GO term: error-free translesion synthesis
The conversion of DNA-damage induced single-stranded gaps into large molecular weight DNA after replication by using a specialized DNA polymerase or replication complex to insert a defined nucleotide across the lesion. This process does not remove the replication-blocking lesions but does not causes an increase in the endogenous mutation level. For S. cerevisiae, RAD30 encodes DNA polymerase eta, which incorporates two adenines. When incorporated across a thymine-thymine dimer, it does not increase the endogenous mutation level.
Identifier: GO:0070987
Parent terms: is a translesion synthesis
